# L-783483

Organism: Homo sapiens
Source: DGIdb

Targets (4):
- NR1H2 (nuclear receptor subfamily 1 group H member 2): agonist; GuideToPharmacology
- NR1H3 (nuclear receptor subfamily 1 group H member 3): agonist; GuideToPharmacology
- PPARD (peroxisome proliferator activated receptor delta): agonist; GuideToPharmacology
- PPARG (peroxisome proliferator activated receptor gamma): agonist; GuideToPharmacology
